3',5'-cyclic-nucleotide phosphodiesterase activity
Caenorhabditis elegans, Gene Ontology annotations

Catalysis of the reaction: a nucleoside 3',5'-cyclic phosphate + H2O = a nucleoside 5'-phosphate.

Identifier: GO:0004114
Synonyms: 3',5' cyclic-nucleotide phosphodiesterase activity
Parent terms: is a cyclic-nucleotide phosphodiesterase activity
Child terms with annotated genes: 3',5'-cyclic-AMP phosphodiesterase activity (6); 3',5'-cGMP-stimulated cyclic-nucleotide phosphodiesterase activity (2); 3',5'-cyclic-GMP phosphodiesterase activity (6)
Aspect: molecular function
Evidence codes: IEA electronic annotation

Genes annotated directly: enables, IEA (6):
- pde-1 (Phosphodiesterase;putative 3',5'-cyclic phosphodiesterase pde-1)
- pde-2 (putative 3',5'-cyclic phosphodiesterase pde-2)
- pde-3 (Phosphodiesterase;putative 3',5'-cyclic phosphodiesterase pde-3)
- pde-4 (Phosphodiesterase;putative 3',5'-cyclic-AMP phosphodiesterase pde-4)
- pde-5 (putative 3',5'-cyclic phosphodiesterase pde-5)
- pde-6 (Phosphodiesterase;putative 3',5'-cyclic phosphodiesterase pde-6)
